Organism: Mus musculus
Source: miEAA, GO Annotations indirect mature

microRNAs (5):
- mmu-miR-124-3p
- mmu-miR-3072-3p
- mmu-miR-329-3p
- mmu-miR-362-3p
- mmu-miR-758-3p

microRNA set: positive regulation of aldosterone secretion (GO:2000860)
